Organism: Homo sapiens
Source: Harmonizome dataset COMPARTMENTS Text-mining Protein Localization Evidence Scores
Set type: cellular component
Association: protein-cellular component associations from automated text-mining of biomedical literature
Measurement: association by text-mining

Genes (21):
- NOP58 (NOP58 ribonucleoprotein)
- NOP56 (NOP56 ribonucleoprotein)
- RUVBL2 (RuvB like AAA ATPase 2)
- PHAX (phosphorylated adaptor for RNA export)
- PIH1D1 (PIH1 domain containing 1)
- MIR27B (microRNA 27b)
- AQR (aquarius intron-binding spliceosomal factor)
- NOLC1 (nucleolar and coiled-body phosphoprotein 1)
- FBLL1 (fibrillarin like rRNA 2'-O-methyltransferase 1)
- MIR31 (microRNA 31)
- EXOSC8 (exosome component 8)
- NHP2 (NHP2 ribonucleoprotein)
- RPL7 (ribosomal protein L7)
- DKC1 (dyskerin pseudouridine synthase 1)
- DROSHA (drosha ribonuclease III)
- SUMO3 (small ubiquitin like modifier 3)
- SUMO2 (small ubiquitin like modifier 2)
- SKIC2 (SKI2 subunit of superkiller complex)
- DICER1 (dicer 1, ribonuclease III)
- CBS (cystathionine beta-synthase)
- XPO1 (exportin 1)

Gene list: box c/d snornp complex
A ribonucleoprotein complex containing small nucleolar RNA of the box C/D type that can carry out ribose-2'-O-methylation of target RNAs. (Gene Ontology, GO_0031428)
